Childhood Acute Myeloid Leukemia
Homo sapiens, Harmonizome dataset DisGeNET Gene-Disease Associations

Link: https://www.disgenet.org/browser/0/1/0/C0220621
Set type: disease
Association: gene-disease associations curated from genetic association studies
Measurement: genetic association by data aggregation from genome-wide association and other genetic association studies

Genes (187):
ABCA3, ABCB1, ABCB6, ABCC1, ABCC10, ABCC3, ABCG2, ABL1, AFDN, ANXA2, ARHGEF1, ASRGL1, ASXL1, ASXL2, ATM, ATN1, BAALC, BCL2, BCL3, BCR, BIRC5, BRD4, CALM1, CALM2, CALM3,
CASP1, CBFA2T3, CBFB, CCDC28A, CCR7, CD19, CD33, CD34, CD38, CD6, CD82, CEBPA, CEBPZ, CES2, CNTFR, CPOX, CREBBP, CSF1R, CSF2, CSF3, CSF3R, CTSL, CXCR4, CXXC5, DDX10,
DEK, DERL1, DNMT3A, DNMT3B, EBF3, EBP, EFS, EIF4A1, EIF4A2, EIF4E, ELANE, ERCC2, ERG, ETV6, FANCB, FAS, FLT3, FUS, GATA1, GATA2, GATA4, GLI1, GLIS2, GSN, GSTM1,
HDAC1, HOXD10, HPGDS, IDH1, IDH2, IDO1, IFNG, IGFBP7, IKZF1, IL17D, IL2, IL27, IL2RG, IL3, IL3RA, IL6, ITGAL, JAK2, KAT6A, KAT6B, KCNH2, KIT, KLRC4-KLRK1, KLRK1, KMT2A,
KRAS, LOC102724594, LRP1, MAPK3, MARCKSL1, MDM2, MDM4, MECOM, MEF2C, MLLT10, MLLT11, MME, MN1, MNX1, MPO, MSH3, MT-ATP6, MT-ND3, MT3, MTTP, MVP, MYH11, NCAM1, NCOA2, NEO1,
NOM1, NPM1, NRAS, NSD1, NTRK1, NUP214, NUP98, OPN1LW, PAFAH1B1, PAG1, PCBP4, PDCD6, PICALM, PIM2, PLCB4, PML, PRAME, PRDM16, PSIP1, PTP4A2, PTPN11, PTPRA, RARA, RARRES2, RHEBL1,
RPSA, RTEL1, RUNX1, RUNX1T1, RUNX3, SALL4, SBDS, SCT, SEPTIN6, SETBP1, SF3B1, SLC25A1, SNAP91, SOCS2, SRSF2, STAT3, TBC1D9, TBX22, TERF1, TET2, TFPI2, TGFB1, THPO, TLR2, TLR4,
TP53, TRPV2, U2AF1, USP10, VEGFA, VEGFC, WLS, WT1, XIAP, YWHAE, ZNF296, ZNF382
